Organism: Homo sapiens
Source: Harmonizome dataset CTD Gene-Chemical Interactions
Set type: chemical
Association: gene-chemical associations by manual literature curation
Measurement: association by literature curation

Genes (13):
BAX BCL2 BIRC2 BIRC5 CDK2 CDKN1A CYP3A4 GSK3B MYC PARP1 PCNA RELA XIAP

Gene list: cinobufagin
A steroid lactone that has formula C26H34O6. (Chemical Entities of Biological Interest Ontology, CHEBI_80805)
Link: http://ctdbase.org/detail.go?type=chem&acc=C002471
